Compound: PD181069
Species: Homo sapiens
Database: Probes & Drugs

Targets (16):
- GABRA1 (gamma-aminobutyric acid type A receptor subunit alpha1): biochemical pActivity 7.43
- GABRA2 (gamma-aminobutyric acid type A receptor subunit alpha2): biochemical pActivity 7.43
- GABRA3 (gamma-aminobutyric acid type A receptor subunit alpha3): biochemical pActivity 7.43
- GABRA4 (gamma-aminobutyric acid type A receptor subunit alpha4): biochemical pActivity 7.43
- GABRA5 (gamma-aminobutyric acid type A receptor subunit alpha5): biochemical pActivity 7.43
- GABRA6 (gamma-aminobutyric acid type A receptor subunit alpha6): biochemical pActivity 7.43
- GABRB1 (gamma-aminobutyric acid type A receptor subunit beta1): biochemical pActivity 7.43
- GABRB2 (gamma-aminobutyric acid type A receptor subunit beta2): biochemical pActivity 7.43
- GABRB3 (gamma-aminobutyric acid type A receptor subunit beta3): biochemical pActivity 7.43
- GABRD (gamma-aminobutyric acid type A receptor subunit delta): biochemical pActivity 7.43
- GABRE (gamma-aminobutyric acid type A receptor subunit epsilon): biochemical pActivity 7.43
- GABRG1 (gamma-aminobutyric acid type A receptor subunit gamma1): biochemical pActivity 7.43
- GABRG2 (gamma-aminobutyric acid type A receptor subunit gamma2): biochemical pActivity 7.43
- GABRG3 (gamma-aminobutyric acid type A receptor subunit gamma3): biochemical pActivity 7.43
- GABRP (gamma-aminobutyric acid type A receptor subunit pi): biochemical pActivity 7.43
- GABRQ (gamma-aminobutyric acid type A receptor subunit theta): biochemical pActivity 7.43
